# lymphatic malformation 6

Organism: Homo sapiens
Source: Rat Genome Database disease ontology annotations
Evidence codes: IAGP association of genotype and phenotype

A form of generalized lymphatic dysplasia (GLD), which is characterized by a uniform, widespread lymphedema affecting all segments of the body, with systemic involvement such as intestinal and/or pulmonary lymphangiectasia, pleural effusions, chylothoraces and/or pericardial effusions. (OMIM)

Genes annotated directly (2):
- TBX19 (T-box transcription factor 19): IAGP from ClinVar PMID:25741868
- PIEZO1 (piezo type mechanosensitive ion channel component 1 (Er blood group)): IAGP from ClinVar; IAGP from OMIM; IAGP from ClinVar PMID:17576681; 5 more

Identifier: DOID:9000957
Synonyms: DIFFUSE LYMPHATIC MALFORMATION; GENERALIZED LYMPHATIC DYSPLASIA OF FOTIOU; Hereditary Lymphedema III; LMPH3; LMPHM6; PIEZO1-RELATED GENERALIZED LYMPHATIC DYSPLASIA WITH NON-IMMUNE HYDROPS FETALIS
Parent terms: is a hereditary lymphedema
